Influenza A virus (A/Kitakyushu/93(H3N2)): curated Gene Ontology annotations
Source: UniProt-GOA
Evidence codes: ISS sequence or structural similarity

host cell cytoplasm (cellular component, GO:0030430)
- PA (Protein PA-X): located in, ISS

host cell nucleus (cellular component, GO:0042025)
- PA: located in, ISS
